D-xylulose reductase activity
Macaca mulatta, Gene Ontology annotations

Catalysis of the reaction: NAD+ + xylitol = D-xylulose + H+ + NADH.

Identifier: GO:0046526
Synonyms: xylitol dehydrogenase activity
Parent terms: is a oxidoreductase activity, acting on the CH-OH group of donors, NAD or NADP as acceptor; is a hexitol dehydrogenase activity
Aspect: molecular function
Evidence codes: IEA electronic annotation

Genes annotated directly (1):
- SORD (sorbitol dehydrogenase): enables, IEA
